Organism: Canis lupus familiaris
Source: Gene Ontology annotations
Aspect: biological process
Evidence codes: IEA electronic annotation

Genes annotated directly: involved in, IEA (8):
- CXCL8 (C-X-C motif chemokine ligand 8)
- PCSK5 (proprotein convertase subtilisin/kexin type 5)
- PKDCC (protein kinase domain containing, cytoplasmic)
- RARRES2 (retinoic acid receptor responder 2)
- SALL1 (spalt like transcription factor 1)
- STRA6 (signaling receptor and transporter of retinol STRA6)
- TGFB2 (transforming growth factor beta 2)
- TNF (tumor necrosis factor)

Further genes annotated to more specific terms (6):
FOXF1, ID2, NIPBL, PDGFRA, SIX2, SOX11

GO term: embryonic digestive tract development
The process whose specific outcome is the progression of the gut over time, from its formation to the mature structure during embryonic development. The gut is the region of the digestive tract extending from the beginning of the intestines to the anus.
Identifier: GO:0048566
Parent terms: is a digestive tract development; is a embryonic organ development
Child terms with annotated genes: embryonic digestive tract morphogenesis (6); embryonic ectodermal digestive tract development (1)
